Organism: Homo sapiens
Source: Human Phenotype Ontology gene annotations

Genes with this phenotype in their diseases (8):
- ACVR1 (activin A receptor type 1): Fibrodysplasia ossificans progressiva (ORPHA:337, very frequent)
- COL2A1 (collagen type II alpha 1 chain): spondyloepiphyseal dysplasia with metatarsal shortening (OMIM:609162, 3/5)
- EXT1 (exostosin glycosyltransferase 1): Multiple osteochondromas (ORPHA:321, obligate)
- EXT2 (exostosin glycosyltransferase 2): Multiple osteochondromas (ORPHA:321, obligate)
- FGFR3 (fibroblast growth factor receptor 3): camptodactyly-tall stature-scoliosis-hearing loss syndrome (OMIM:610474)
- GLI3 (GLI family zinc finger 3): Pallister-Hall syndrome (ORPHA:672, very rare)
- NFATC2 (nuclear factor of activated T cells 2): joint contractures, osteochondromas, and B-cell lymphoma (OMIM:620232, 1/1)
- SOX6 (SRY-box transcription factor 6): Tolchin-Le Caignec syndrome (OMIM:618971, 3/19)

Phenotype: Osteochondroma
A cartilage capped bony outgrowth of a long bone. Osteochondroma arises on the external surface of bone containing a marrow cavity that is continuous with that of the underlying bone.
Identifier: HP:0030431
Synonyms: Osteocartilaginous exostoses; Osteochondromas
Parent terms: is a Neoplasm of the skeletal system
